Gene list: INO80-type complex (GO:0097346)
Species: Danio rerio
Database: FishEnrichr library GO Cellular Component 2018
Set type: genes annotated to a Gene Ontology cellular component

Genes (9):
anp32e, ruvbl2, ruvbl1, srcap, ino80c, tfpt, nfrkb, ino80, znhit1
